Compound: SMP-986
Species: Homo sapiens
Database: Probes & Drugs

Targets (6):
- CHRM4 (cholinergic receptor muscarinic 4): antagonist; drug target
- CHRM5 (cholinergic receptor muscarinic 5): antagonist; drug target
- CHRM2 (cholinergic receptor muscarinic 2): antagonist; drug target
- CHRM1 (cholinergic receptor muscarinic 1): antagonist; drug target
- SCN10A (sodium voltage-gated channel alpha subunit 10): blocker; drug target
- CHRM3 (cholinergic receptor muscarinic 3): antagonist; drug target
